regulation of cilium assembly (GO:1902017)
Caenorhabditis elegans, WormEnrichr library Coexpression Predicted GO Biological Process 2018

Set type: genes predicted for the term from their co-expression with genes already linked to it

Genes (200):
mab-20, chd-3, gpb-1, sqt-3, aat-3, sup-26, unc-5, che-2, ast-1, nhr-3, dyf-19, dma-1, plx-2, sma-1, sdn-1, col-76, ceh-20, syg-1, vab-1, tln-1, gap-2, clec-78, nab-1, pros-1, twk-11,
mks-3, sup-12, klp-20, ten-1, cmk-1, mapk-15, dyf-1, pha-2, dlg-1, exc-7, efn-4, cam-1, cwn-2, unc-6, zfp-1, toca-1, ebp-1, egl-30, cbp-1, F10E7.9, mig-15, Y67D8C.9, sax-3, exc-5, col-121,
marc-4, lad-2, ceh-48, col-99, syg-2, egl-27, daf-3, mps-2, rhgf-2, hbl-1, dpy-17, pha-4, kpc-1, syd-1, dep-1, atgp-1, lrch-1, sup-37, cnt-2, apl-1, ajm-1, che-3, ced-11, lin-59, cpna-5,
alg-1, B0198.3, tol-1, bug-1, elt-6, F14B4.1, calf-1, egl-46, lgl-1, daf-19, nsy-4, unc-51, hmp-1, unc-33, zoo-1, ccep-290, tub-1, syd-2, F47G4.4, gldi-7, unc-44, rgs-1, efn-2, cdh-3, zfh-2,
bbs-1, stn-1, src-1, crb-1, sad-1, shn-1, coh-1, dyb-1, apa-2, bbs-2, unc-129, unc-30, pag-3, aptf-1, hst-3.2, klc-2, jac-1, eya-1, ptp-3, ftt-2, hch-1, mec-8, zag-1, mks-5, ddr-1,
aex-3, jbts-14, spc-1, ceh-44, nphp-1, set-16, lim-4, ceh-22, lin-17, unc-42, frm-2, ces-1, tbx-2, snf-1, let-526, lim-7, unc-86, vab-3, che-13, unc-70, cst-1, unc-34, unc-83, hmr-1, unc-73,
cfz-2, magi-1, hlb-1, ikb-1, ttx-1, dyf-18, kal-1, jmjd-3.1, gei-4, ceh-6, lin-11, sma-9, smp-1, ldb-1, ceh-31, madd-2, cfi-1, unc-3, R09E10.5, aqp-2, rrc-1, slo-1, C56G2.4, ebax-1, fmi-1,
elks-1, strm-1, unc-53, atf-2, dgn-1, unc-115, mel-11, afd-1, cwn-1, pac-1, egl-38, dsh-1, osm-12, rabr-1, twf-2, gid-2, ceh-34, sfrp-1, mig-10, jnk-1, lin-28, arl-3, mig-6, rpm-1, dys-1
